GO0060087 relaxation of vascular smooth muscle
Mus musculus, miEAA, miRWalk GO mature

microRNAs (4):
mmu-miR-128-3p mmu-miR-27b-3p mmu-miR-425-5p mmu-miR-541-5p
